Organism: Nakaseomyces glabratus CBS 138
Source: Candida Genome Database phenotype annotations

Genes whose perturbation gives this phenotype (1):
- FKS1 (1,3-beta-D-glucan synthase): null, haploid, classical genetics PMID:40525410

Phenotype: protein/peptide accumulation: increased
Abundance of a specified peptide/protein; production to a certain level.
